Relations of Homo sapiens SEC61A2 in curated interaction databases, through Pathway Commons

SEC61A2 interacts with ADCK2 (IntAct/BioGRID) [PMID 32707033]; APEX1 (BioGRID) [PMID 28986522]; APOB (HPRD) [PMID 9565615]; AQP3 (BioGRID) [PMID 33961781]; ASPH (BioGRID) [PMID 33961781]; BMPR1A (BioGRID) [PMID 27684187]; CCDC47 (BioGRID) [PMID 35271311]; CFTR (IntAct/BioGRID) [PMID 17110338, 26618866]; CIT (BioGRID) [PMID 31586073]; CLEC16A (BioGRID) [PMID 36538041]; CLN3 (IntAct/BioGRID) [PMID 20562859]; CUL3 (BioGRID) [PMID 35563538]; ENTPD2 (BioGRID) [PMID 33961781]; EXD2 (BioGRID) [PMID 32877691]; EZH2 (BioGRID) [PMID 36517590]; GPR182 (BioGRID) [PMID 33961781]; LRRN4CL (BioGRID) [PMID 33961781]; MFSD4A (BioGRID) [PMID 33961781]; ONECUT1 (BIND) [PMID 14988562]; OPALIN (BioGRID) [PMID 33961781]; PHB1 (IntAct) [PMID 20195357]; PLEKHA4 (BioGRID) [PMID 31091453]; POMK (IntAct/BioGRID) [PMID 32707033]; PTPN5 (IntAct/BioGRID) [PMID 27432908, 28330616]; PTPRE (BioGRID) [PMID 27432908].
SEC61A2 interacts with PTPRN (BioGRID) [PMID 27432908]; PTPRO (BioGRID) [PMID 27432908]; RAF1 (IntAct/BioGRID) [PMID 31980649, 37045861]; SEC61A1 (HPRD) [PMID 10212142]; SEC61B (IntAct/BioGRID/HPRD) [PMID 10212142, 30021884, 35271311]; SEC61G (HPRD) [PMID 10212142]; SEC63 (BioGRID) [PMID 33957083]; SLC16A11 (IntAct) [PMID 28666119]; SLC1A1 (BioGRID) [PMID 33961781]; SYP (BioGRID) [PMID 33961781]; TMEM192 (BioGRID) [PMID 33961781]; TNIP1 (BioGRID) [PMID 36898370]; TOMM6 (IntAct/BioGRID) [PMID 32296183]; TRIM67 (BioGRID) [PMID 36215168]; TSPAN8 (BioGRID) [PMID 33961781]; USP19 (IntAct/BioGRID) [PMID 19615732]; VIPR1 (BioGRID) [PMID 33961781].
SEC61A2 is in a complex with SEC61B (IntAct) [PMID 14681455, 35940906]; SEC61G (IntAct) [PMID 14681455, 35940906].